dephospho-CoA kinase activity
Nakaseomyces glabratus CBS 138, Gene Ontology annotations

Catalysis of the reaction: 3'-dephospho-CoA + ATP = ADP + CoA + 2 H+.

Identifier: GO:0004140
Parent terms: is a kinase activity; is a phosphotransferase activity, alcohol group as acceptor
Aspect: molecular function
Evidence codes: IEA electronic annotation

Genes annotated directly (1):
- CAGL0F05555g: enables, IEA
